Gene list: GOBP_REGULATION_OF_MEMORY_T_CELL_DIFFERENTIATION
Species: Mus musculus
Database: MSigDB 2026.2.Mm, GO biological process
Description: regulation of memory T cell differentiation
Exact source: GO:0043380

Members (6):
- Bcl6 (B cell leukemia/lymphoma 6)
- Cd46 (CD46 antigen, complement regulatory protein)
- Fgl2 (fibrinogen-like protein 2)
- Il23a (interleukin 23, alpha subunit p19)
- Pck1 (phosphoenolpyruvate carboxykinase 1, cytosolic)
- Tnfsf4 (tumor necrosis factor (ligand) superfamily, member 4)
